GO term: olfactory placode formation
Species: Rattus norvegicus
Database: Gene Ontology annotations
Description: The formation of a thickening of the neural ectoderm in the head region of the vertebrate embryo which develops into the olfactory region of the nasal cavity.
Identifier: GO:0030910
Parent terms: is a ectodermal placode formation; part of nose development; part of olfactory placode morphogenesis
Aspect: biological process
Evidence codes: IEA electronic annotation; ISO sequence orthology

Genes annotated directly (4):
- Six1 (SIX homeobox 1): involved in, IEA; ISO
- Sox2 (SRY-box transcription factor 2): acts upstream of or within, ISO
- Pou2f1 (POU class 2 homeobox 1): acts upstream of or within, ISO
- Six4 (SIX homeobox 4): involved in, ISO
